GO term: phosphatidylcholine metabolic process
Species: Mus musculus
Database: Gene Ontology annotations
Description: The chemical reactions and pathways involving phosphatidylcholines, any of a class of glycerophospholipids in which the phosphatidyl group is esterified to the hydroxyl group of choline. They are important constituents of cell membranes.
Identifier: GO:0046470
Synonyms: phosphatidylcholine metabolism
Parent terms: is a glycerophospholipid metabolic process
Child terms with annotated genes: 1,2-diacyl-sn-glycero-3-phosphocholine metabolic process (1); phosphatidylcholine biosynthetic process (19); phosphatidylcholine catabolic process (12); phosphatidylcholine acyl-chain remodeling (12); phosphatidylethanolamine acyl-chain remodeling (7)
Aspect: biological process
Evidence codes: IBA biological aspect of ancestor; IDA direct assay; IEA electronic annotation; IMP mutant phenotype; ISO sequence orthology; ISS sequence or structural similarity

Genes annotated directly (16):
- Plaat1 (phospholipase A and acyltransferase 1): involved in, ISS; ISO
- Pon1 (paraoxonase 1): involved in, IEA; ISO
- Abhd3 (abhydrolase domain containing 3): involved in, IMP PMID:21926997; IBA; IEA; ISO
- Pla2g1b (phospholipase A2, group IB, pancreas): involved in, IBA; IEA; ISO
- Mecp2 (methyl CpG binding protein 2): acts upstream of or within, IMP PMID:17237885
- Abca3 (ATP-binding cassette, sub-family A member 3): involved in, IMP PMID:17267394; ISS; IEA; ISO
- Pnpla6 (patatin-like phospholipase domain containing 6): involved in, IEA
- Apoa4 (apolipoprotein A-IV): involved in, IEA; ISO
- Pla2g2d (phospholipase A2, group IID): involved in, IDA PMID:10531313; IBA; IEA; ISO
- Pla2g2e (phospholipase A2, group IIE): involved in, IDA PMID:10531313; IBA
- Lipc (lipase C, hepatic type): involved in, ISO
- Pla2g10 (phospholipase A2, group X): involved in, IDA PMID:12359733; IBA; IEA; ISO
- Pla2g3 (phospholipase A2, group III): acts upstream of or within, IMP (occurs in spermatid) PMID:20424323 | involved in, ISS; IEA; ISO
- Pla2g15 (phospholipase A2, group XV): involved in, IBA; ISO; IEA
- Stard7 (StAR related lipid transfer domain containing 7): involved in, ISO
- Lcat (lecithin cholesterol acyltransferase): involved in, ISS; IEA; ISO

Genes annotated directly: involved in, IBA (4):
- Oc90 (otoconin 90)
- Pla2g2c (phospholipase A2, group IIC)
- Pla2g2f (phospholipase A2, group IIF)
- Pla2g5 (phospholipase A2, group V)

Further genes annotated to more specific terms (38):
Apoa1 Apoa2 Cept1 Chka Chkb Chpt1 Dbi Dhrs7b Enpp2 Fabp5 Fgf7 Gdpd3 Gpat4 Kat5 Lpcat1 Lpcat2 Lpcat3 Lpcat4 Lpgat1 Lrat Mboat1 Mboat2 Mboat7 Nr1h2 Nr1h3
Pcyt1a Pcyt1b Pemt Pla2g4a Pla2g4c Pla2g6 Pla2g7 Plb1 Pnliprp2 Pnpla7 Pnpla8 Prkaa1 Prkaa2
